Ganglia
Homo sapiens, miEAA, miRWalk Organs mature

microRNAs (2):
hsa-miR-18a-5p, hsa-miR-19a-3p
